Organism: Homo sapiens
Source: Rat Genome Database disease ontology annotations
Evidence codes: IAGP association of genotype and phenotype

Genes annotated directly (1):
- HS3ST6 (heparan sulfate-glucosamine 3-sulfotransferase 6): IAGP from ClinVar; IAGP from OMIM

Disease: hereditary angioedema 8
A hereditary angioedema that is characterized by recurrent and self-limited episodes of localized edema in various organs, including the face, tongue, larynx, and extremities and that has material basis in heterozygous mutation in the HS3ST6 gene on chromosome 16p13.3.
Identifier: DOID:0061394
Synonyms: HAE8
Parent terms: is a hereditary angioedema
